Organism: Homo sapiens
Source: Enrichr library Enrichr Users Contributed Lists 2020
Set type: gene lists contributed by users
Resource: https://maayanlab.cloud/Enrichr

Genes (370):
ABO ACE2 ACP6 ACRBP ACRV1 ADPGK AGBL4 ANO7 ANXA2 ANXA2P2 AP2B1 APPL2 ARF1 ARL8B ARRDC1 ARSG ASRGL1 ATG101 ATG7 ATP1B3 ATP6V1H B4GALT4 BAIAP2L1 BDH2 BPNT1
BSPH1 CANT1 CD151 CD38 CES5A CHID1 CHMP1B CHMP2A CHMP2B CHMP3 CHMP4B CHMP4BP1 CHMP7 CHST11 CMBL COPE COPS4 CPZ CRELD2 CRIM1 CRISP1 CRISPLD2 CTNNA3 CTSL CTSO
CTSV CXCL12 CYB5R2 DCBLD2 DCUN1D1 DDI2 DDT DDTL DEFB106A DEFB106B DHX32 DNAJC3 DNAJC5 DNASE1L1 DNASE2 DNER DPCD DPEP3 DPY30 DRC12 DYNLL2 DYNLT3 EIF3L ENOPH1 ENPP3
ENPP4 EPHX1 EPS8L1 EPS8L2 ERLEC1 EXOC7 FAM114A2 FAM3B FANK1 FBXO2 FCHO2 FNBP1L FOLH1 FOLH1B FREM1 GALM GCHFR GGT1 GGT2P GGT3P GGTLC1 GGTLC2 GGTLC3 GLB1L GLB1L3
GLG1 GLIPR1L1 GMPPA GMPPB GNAS GNG10 GNG5 GNG5B GNPDA2 GNS GPD1L GPRC5C GREM2 GSTM2 GSTT1 GSTT2 GSTT2B HDDC2 HDHD2 HEBP1 HEBP2 HS1BP3 HS6ST1 HSP90AB1 HSP90AB3P
IAH1 IFI30 IFITM2 IFITM3 IFT46 IGHA1 IGHA2 IGHG1 IGHG2 IGHG3 IGHG4 IGKC IGKV3-11 IGKV3-15 IGKV3-20 IGKV3-7 IGKV3D-11 IGKV3D-15 IGKV3D-20 IGKV3D-7 IGKV3OR2-268 IGLC2 IGLC3 IGLC6 INHBB
INPP4B IRGQ ISOC1 ISYNA1 IZUMO4 JAM3 JMJD7 KCMF1 KIAA0513 KPNA4 KRT26 LCN15 LEFTY2 LIMK2 LIPA LIPI LPCAT2 LRRC37A LRRC37A2 LRRC37A3 LRRC37B LRRC57 LSR LXN LY6K
LYPD6B LYPLA2 LYPLAL1 LYZL1 LYZL2 LYZL4 MAMDC2 MAP6 MAT2B MMEL1 MMS19 MT1X MT2A MUC6 NAPA NDRG3 NEDD4L NELL1 NHLRC2 NISCH NOMO1 NOMO2 NOMO3 NOXA1 NT5C
NTN4 NTNG2 NUBP2 NUDCD3 NUDT12 OLFM4 OVCH2 OXSR1 PAFAH1B2 PATE1 PATE2 PATE3 PATE4 PCBD2 PCBP4 PDCD10 PDGFA PDGFC PDGFRL PEF1 PFDN5 PGP PHPT1 PI15 PIF1
PIP4K2C PLA1A PLA2G2A PLD3 PLEKHB2 PM20D2 PODXL2 POFUT4 PPIL3 PPM1H PRKACB PRKAR2B PRKRA PRND PROM2 PRPS1L1 PRRC1 PSCA PSME4 PTTG1IP PYCARD QPCTL RAB11B RAB25 RAB3A
RAB3B RAB6A RAB6B RAB6C RAB6D RABIF RALB RALGAPA2 RAP1A RAP2B RCN2 REG3G RFFL RHOA RNASE12 RNASE13 RNF103-CHMP3 RNF123 ROPN1 ROPN1B RPS27A RRAS2 RRM2B RTN4RL1 SCAMP2
SCCPDH SCGB2A1 SCGB2A2 SCPEP1 SDK1 SDK2 SERINC5 SFRP1 SGSH SGSM3 SH3BP4 SHISA5 SIDT1 SLAIN2 SLC11A2 SLC2A14 SLC2A3 SLC31A1 SLC35F2 SLC39A10 SLC44A1 SLC44A2 SLC44A4 SLC44A5 SLC5A8
SMAP1 SMS SOSTDC1 SPACA3 SPACA5 SPACA5B SPAM1 SPINK2 SPINT3 STX3 SVIP SYPL1 TBC1D24 TBCD TCTN3 TEX101 TFPI2 THSD4 TINAGL1 TIPRL TKTL2 TMBIM1 TMC5 TMED4 TMEFF2
TMEM134 TMEM63A TNFSF10 TOM1L2 TOR1AIP2 TOR2A TPMT TSNAX TSPAN1 TSPAN14 TSPAN6 TSPAN8 TSPAN9 TTBK1 TTC38 TTC39A TTYH3 TUBA3C TUBA3D TUBB2A TWSG1 TXNDC16 UAP1L1 UBA5 UBA52
UBB UBC UBE2M UNC93B1 USP47 UXS1 VAC14 VAMP2 VAMP3 VAMP8 VPS25 VWA1 VWA3A WDPCP WDR77 WFDC13 XYLT1 ZC3H7A ZNF569 ZPBP

Gene list: Human seminal plasma
